Organism: Mus musculus
Source: Alliance of Genome Resources curated wild-type expression
Aspect: anatomical structure

Genes expressed here (1):
- Lyve1 (lymphatic vessel endothelial hyaluronan receptor 1): (TS28, immunohistochemistry) PMID:27464987

Structure: tail dermis
Identifier: EMAPA:37046
Parent terms: is a dermis; part of tail skin
